Organism: Mus musculus
Source: Gene Ontology annotations
Aspect: biological process
Evidence codes: IBA biological aspect of ancestor; IDA direct assay

Genes annotated directly (3):
- Eri1 (exoribonuclease 1): involved in, IDA PMID:18438418
- Rexo1 (REX1, RNA exonuclease 1): involved in, IBA
- Rexo5 (RNA exonuclease 5): involved in, IBA

Further genes annotated to more specific terms (10):
- Exosc8 (exosome component 8)
- Exosc7 (exosome component 7)
- Exosc10 (exosome component 10)
- Eri3 (exoribonuclease 3)
- Rps21 (ribosomal protein S21)
- Exosc1 (exosome component 1)
- Exosc3 (exosome component 3)
- Eri2 (exoribonuclease 2)
- Exosc9 (exosome component 9)
- Exosc2 (exosome component 2)

GO term: rRNA 3'-end processing
Any process involved in forming the mature 3' end of an rRNA molecule.
Identifier: GO:0031125
Synonyms: rRNA 3' end processing
Parent terms: is a rRNA processing; is a RNA 3'-end processing
Child terms with annotated genes: endonucleolytic cleavage to generate mature 3'-end of SSU-rRNA from (SSU-rRNA, 5.8S rRNA, LSU-rRNA) (1); exonucleolytic trimming to generate mature 3'-end of 5.8S rRNA from tricistronic rRNA transcript (SSU-rRNA, 5.8S rRNA, LSU-rRNA) (10)
